DDX3Y (Homo sapiens): relations recorded in curated interaction databases

DDX3Y interacts with ADARB1 (BioGRID) [PMID 32433965]; AFAP1L1 (BioGRID) [PMID 33961781]; ARHGAP24 (BioGRID) [PMID 36168627]; ATF2 (BIND) [PMID 15546613]; ATG4B (BioGRID) [PMID 33961781]; BIRC7 (BioGRID) [PMID 33961781]; BMI1 (IntAct) [PMID 34316702]; BRCA2 (BioGRID) [PMID 27433848]; CCNB2 (BioGRID) [PMID 26344197, 33961781]; CD81 (BioGRID) [PMID 23463506]; CEBPB (BIND) [PMID 16054042]; CEBPG (BIND) [PMID 16054042]; CEP15 (BioGRID) [PMID 33961781]; CHMP4C (BioGRID) [PMID 31586073]; CIT (BioGRID) [PMID 31586073]; CLDN3 (BioGRID) [PMID 33961781]; CRY2 (BioGRID) [PMID 25756610]; CRYBG2 (BioGRID) [PMID 33961781]; CTBP1 (IntAct) [PMID 31041561]; DAB2IP (BioGRID) [PMID 33961781]; DYRK2 (IntAct) [PMID 32707033]; E2F1 (BIND) [PMID 11799067]; E2F4 (BIND) [PMID 11799067, 15525513, 15782160]; EIF3F (BioGRID) [PMID 31527668]; EIF4B (BioGRID) [PMID 29228324].
DDX3Y interacts with ERP27 (BioGRID) [PMID 33961781]; ESR1 (IntAct/BioGRID) [PMID 21182205]; ESRRG (BioGRID) [PMID 33961781]; EZH2 (BioGRID) [PMID 36517590]; FAM107A (BioGRID) [PMID 33961781]; FBXO6 (BioGRID) [PMID 22268729]; HEXIM1 (BioGRID) [PMID 29845934]; HSCB (IntAct/BioGRID) [PMID 28380382]; IGSF8 (BioGRID) [PMID 23463506]; JUN (BIND) [PMID 15546613]; LARP7 (BioGRID) [PMID 29845934]; LGALS9B (BioGRID) [PMID 33961781]; MCM2 (BioGRID) [PMID 25963833]; MEPCE (BioGRID) [PMID 29845934]; METTL14 (IntAct/BioGRID) [PMID 29507755]; METTL3 (IntAct/BioGRID) [PMID 29507755]; MIR106A (BioGRID) [PMID 28431233]; MIR106B (BioGRID) [PMID 28431233]; MIR107 (BioGRID) [PMID 28431233]; MIR128-2 (BioGRID) [PMID 28431233]; MIR143 (BioGRID) [PMID 28431233]; MIR15B (BioGRID) [PMID 28431233]; MIR18B (BioGRID) [PMID 28431233]; MIR19B2 (BioGRID) [PMID 28431233]; MIR20A (BioGRID) [PMID 28431233].
DDX3Y interacts with MIR25 (BioGRID) [PMID 28431233]; MIR31 (BioGRID) [PMID 28431233]; MIR34A (BioGRID) [PMID 28431233]; MIR363 (BioGRID) [PMID 28431233]; MIR7-2 (BioGRID) [PMID 28431233]; MIR98 (BioGRID) [PMID 28431233]; MIRLET7B (BioGRID) [PMID 28431233]; MIRLET7D (BioGRID) [PMID 28431233]; MIRLET7F1 (BioGRID) [PMID 28431233]; MIRLET7G (BioGRID) [PMID 28431233]; MTF1 (BioGRID) [PMID 28416769]; MYC (BIND) [PMID 15944709]; NR2C2 (BioGRID) [PMID 30463901]; NRF1 (BIND) [PMID 15525513]; NUDCD2 (IntAct/BioGRID) [PMID 28514442, 33961781]; ODF2 (IntAct/BioGRID) [PMID 26638075]; PAK4 (IntAct) [PMID 29100370]; PCBP1 (BioGRID) [PMID 27684187]; PICALM (BioGRID) [PMID 33961781]; PLEKHA4 (BioGRID) [PMID 31091453]; POC1A (IntAct/BioGRID) [PMID 26638075]; POLR2A (BIND/BioGRID) [PMID 15899964, 33961781]; POT1 (BioGRID) [PMID 20811636]; PTPDC1 (BioGRID) [PMID 33961781]; RAF1 (BioGRID) [PMID 36244648].
DDX3Y interacts with RBL2 (BIND) [PMID 15525513]; RBM45 (IntAct/BioGRID) [PMID 26979993]; RECQL4 (BioGRID) [PMID 29229926]; RIOK1 (BioGRID) [PMID 21081503]; RNF10 (BioGRID) [PMID 33961781]; RNF34 (BioGRID) [PMID 33961781]; RNH1 (BioGRID) [PMID 33961781]; RPAP1 (BioGRID) [PMID 17643375]; RUFY1 (BioGRID) [PMID 36282215]; RYBP (IntAct) [PMID 34316702]; SAP25 (BioGRID) [PMID 16449650]; SHBG (BIND/BioGRID/HPRD) [PMID 15862967]; SMAD2 (BioGRID) [PMID 18729074]; SMAD3 (BioGRID) [PMID 18729074]; STK38L (BioGRID) [PMID 33961781]; TAF1 (BIND) [PMID 15899964]; TIMP3 (BioGRID) [PMID 33961781]; TRIM28 (BioGRID) [PMID 29955894]; TRIM50 (BioGRID) [PMID 28431233]; TRIM67 (BioGRID) [PMID 36215168]; TSPO (BioGRID) [PMID 33961781]; UBE2O (BioGRID) [PMID 36273042]; USP11 (BioGRID) [PMID 33567341]; USP53 (BioGRID) [PMID 35654790]; UTP4 (BioGRID) [PMID 33961781].
DDX3Y interacts with VHL (BioGRID) [PMID 21942715]; VPS35 (BioGRID) [PMID 33961781]; WWOX (BioGRID) [PMID 24550385]; ZC3H11A (BioGRID) [PMID 33961781]; ZRANB1 (BioGRID) [PMID 35944360]; ZSCAN23 (BioGRID) [PMID 33961781].